Regulation of Cellular Component Organization (GO:0051128)
Homo sapiens, Enrichr library GO Biological Process 2026

Set type: genes annotated to a Gene Ontology biological process
Resource: http://www.geneontology.org/

Genes (169):
RUFY1, ARAP1, ZNF469, ANGPTL7, STK38L, IL17B, PRDM5, HCFC1, IRAK3, GFAP, MLLT3, CD36, SLITRK4, CCNL1, PTCH2, LAMTOR1, EGLN2, PTPN1, RECK, TLK1, STON1, SPHK1, AP2S1, LTBP4, HSPA8,
CD177, TNF, EPHX2, BBS10, RAP1B, HJURP, SNCAIP, CREB3, TJP1, BAP1, MKI67, LRRK2, ABL1, JADE1, ING4, LSM11, PICALM, CDH13, BLTP1, SPARC, TLK2, PRKCQ, SEMA4D, TNC, CCNL2,
PINK1, NUMB, ARHGEF11, CIMAP3, ANGPTL4, TRAF2, NET1, IL17RB, RAB4A, RAB33B, PACSIN1, HIP1R, EBAG9, PACSIN2, RASGRP2, MTOR, CABIN1, MBD3L2, ABL2, SNX17, LAMTOR2, ZFYVE16, APOE, NEDD4, PAPPA2,
IRGM, CAMK1, BAG5, SLC2A10, ANGPTL3, RAP1A, MUC12, RPTOR, AGTR1, SSRP1, XBP1, RAPGEF2, TRAF3IP2, HIRA, SPARCL1, PAK4, KIF14, HIP1, CDK11B, INSM1, AXIN2, TAOK2, WNT5A, MARK4, RAB4B,
PTPN11, RUFY2, NCLN, ROCK1, TFRC, CTTNBP2, PARK7, CDK11A, ROCK2, ROS1, KAT7, ARFGAP1, KLK8, CAMSAP2, FAM107A, DAB2IP, RAPGEF1, GPR158, MELTF, UBN2, NUBP1, IL17RA, RIT2, DCUN1D5, SPOCK1,
ITCH, CEACAM1, CD22, OPHN1, ATF5, STON2, STK11, NRG3, ATAD3A, NEDD4L, RDX, UBN1, WDR62, WFDC1, AURKA, LATS1, MAD2L2, BCAR1, HSP90AA1, ANKRA2, PLLP, SETD1A, WNT3A, SETD5, CISH,
OGFR, SGSM3, MEAF6, TMEM97, ERMN, PAK5, AGT, SNX12, ING5, HNRNPU, TSC2, LRP1, CAMK2D, URI1, SOCS2, CHPT1, CAMSAP3, PACSIN3, SLITRK2
